Organism: Rattus norvegicus
Source: Gene Ontology annotations
Aspect: molecular function
Evidence codes: IBA biological aspect of ancestor; IEA electronic annotation; ISO sequence orthology; ISS sequence or structural similarity

Genes annotated directly (3):
- Mettl5 (methyltransferase 5, N6-adenosine): enables, IEA; ISO
- Tfb2m (transcription factor B2, mitochondrial): enables, ISS; IEA
- Zcchc4 (zinc finger CCHC-type containing 4): enables, IEA; ISS; IBA; ISO

GO term: rRNA (adenine-N6-)-methyltransferase activity
Catalysis of the reaction: adenosine in rRNA + S-adenosyl-L-methionine = H+ + N(6)-methyladenosine in rRNA + S-adenosyl-L-homocysteine.
Identifier: GO:0008988
Parent terms: is a N-methyltransferase activity; is a rRNA (adenine) methyltransferase activity
